Organism: Homo sapiens
Source: miEAA, NPInter precursor

microRNAs (2):
hsa-mir-216b hsa-mir-320a

microRNA set: NONHSAG030377
